Organism: Mus musculus
Source: miEAA, GO Annotations indirect mature

microRNAs (3):
mmu-miR-124-3p, mmu-miR-129-5p, mmu-miR-883b-5p

microRNA set: peptidyl-aspartic acid hydroxylation (GO:0042264)
